# NRBP1 (nuclear receptor binding protein 1)

Organism: Homo sapiens
Source: KEA3, GTEx.coexp library
Content: genes co-expressed with the kinase across GTEx samples

Co-expressed genes (300):
KDM1A, IK, BLZF1, DHX16, ZC3H10, ZDHHC5, SLC35E4, TTC27, CREBBP, DNPEP, SP1, ZNF398, ZNF35, TAF5, ATRIP, KRI1, TMEM202-AS1, ZSCAN25, KARS1, SCAF4, ATF7IP, PHF13, PLP2, LYAR, TBCCD1,
UBN1, VARS1, SAC3D1, CAPZB, SNRPB, ESS2, WAPL, KDM5B, SETDB1, NUP98, MED26, VCF1, ZNF212, RNF19B, SAP130, SMPD2, ISG20L2, STIM1, NKIRAS2, GMPS, NEDD1, OXSR1, EIF2B4, GID4, ZNF16,
TRIP10, UIMC1, RPP38, RCC1, CHRAC1, WDR46, PAQR7, PHLDB3, TRIM13, EXOSC3, SPRTN, RNF168, PSMF1, CAST, MPP7, TUBG1, WDR70, NCK2, ESCO1, CSNK2B, UBAC2, RAD23B, ZNF574, EXOC3, APLF,
CUL1, CPSF3, FAF1, DENND2C, METAP1, BAG6, PIAS3, RAE1, DHX8, PSMD2, EIF4G1, MAPK7, ZNF410, GPS2, ADRM1, C19orf44, ZDHHC3, CDK7, CFAP20DC, PDCD11, BRAP, USP39, EIF1AD, AP4M1, PSMG2,
SF3A2, HGS, NFATC3, RFWD3, NUP35, CDK12, TP53RK, SFMBT1, RTRAF, B3GALT4, RMND5B, KATNA1, DCAF1, RAB1B, CSNK1G1, ZNF766, TSG101, POLE3, NAA35, PRICKLE3, SF3B4, CHAF1A, DDX19B, PLAGL2, TRIM28,
SF3A1, DDX50, ZNF628, INTS8, NUP62, GEMIN4, SETD1A, CNOT1, CENPU, YBX1, PTCD1, NUDT1, XPO5, LRRC41, CENPW, EP300, NOC4L, ZNF543, ARID2, RNF139, EIF3G, GAPVD1, WDR53, NPEPPS, DCAF5,
GID8, ANKLE2, EDC3, QRICH1, DCP1B, BRPF1, LRR1, PYM1, STYX, UFD1, DYM, NUP188, PPP4R1, SGF29, KIAA0586, MMADHC, DTX2, OSBPL10, USP7, MORC2, DEDD, ACTR5, ZW10, EIF6, PRKAR2A,
POLR2D, CBX2, NUP214, CUL3, NRDC, LIG3, RANBP9, NOC2L, PSMG1, HBP1, ARFGEF1, ETF1, MOCS3, INTS5, SLC10A3, ABCF1, CCDC126, ALKBH3, EEF2KMT, ASXL2, PABPC1, NLRX1, GLE1, DAZAP1, MCM8,
GIGYF2, AFG2A, ABHD4, SNIP1, MTHFSD, TOX4, CARM1, ZNF433, FBRS, KDM5A, ST7L, PSMA6, TRIP12, CNOT10, FBXW9, CEP76, FANCE, FAM114A2, ACTL6A, TRIM39, FLII, SLAIN2, CTNNBL1, DCAF15, UBE2J2,
DUSP11, INO80C, CDYL, IPO4, GPN1, BRD4, SENP1, TLK2, CSE1L, TBP, RCOR1, CCT7, YY1AP1, SNW1, TSSC4, ESPL1, TBL3, SMC3, CCNK, ALYREF, DAXX, ARF6, EIF4ENIF1, CTDP1, TYSND1,
TXNRD3, USP42, ETV2, ANKRD27, PROSER3, DUS2, BUD13, BRD1, CCDC97, DCAF10, MYCBP, ARIH1, HCFC2, KPNA6, NUP88, ATG4D, MARCHF7, RIOK1, KDM2A, KANSL2, COG8, GCN1, FAM222B, IGHMBP2, TTI2,
STK40, OSER1, ZNF526, AFG2B, USP37, THG1L, DUS3L, EFL1, XRCC6, HOMEZ, POLR3C, PPM1G, DNAJC21, CCDC174, CRNKL1, METTL22, EIF3B, R3HCC1L, NPLOC4, UBAP2, MFSD11, HNRNPUL1, TAF4, MLLT10, KAT7
